RIMS4 (Homo sapiens): relations recorded in MSigDB transcription factor motif sets

RIMS4 has its expression controlled by AR; ESR1; ESRRA; LEF1; TCF3.